response to vitamin
Homo sapiens, Harmonizome dataset GO Biological Process Annotations 2015

Any process that results in a change in state or activity of a cell or an organism (in terms of movement, secretion, enzyme production, gene expression, etc.) as a result of a vitamin stimulus. (Gene Ontology, GO_0033273)

Link: http://amigo.geneontology.org/amigo/term/GO:0033273
Set type: biological process

Genes (67):
ADA, ALDH1A2, ALPL, AQP3, ARG1, ASCL1, BCHE, BDNF, BECN1, BGLAP, BMP7, CAT, CCL2, CCND1, CDKN2D, CEBPA, COL1A1, CXCL10, CYP11A1, CYP1A1, CYP24A1, CYP27B1, EGFR, EPO, F7,
FKBP1B, GAS6, GPX1, GSN, HLCS, HMGCS1, IGF1R, IL15, ITGA2, ITGB1, KYNU, LEP, LRP6, MDM2, MGMT, MTHFR, NRF1, OGG1, OTC, PDX1, PITX2, PPARD, PPARG, PTGS2, PTH,
RARA, RELA, SERPINA7, SFRP1, SFTPC, SLC34A1, SOD2, SPARC, SPP1, STC1, STC2, TGFB1, TNC, TRIM25, TSHB, TSPO, TYMS
